Organism: Homo sapiens
Source: MSigDB 2026.2.Hs, Human Phenotype Ontology

Members (12):
CKAP2L CREBBP DLK1 EP300 FLNA IARS2 MAU2 MEG3 PRMT7 RTL1 SLC25A12 TASP1

Gene list: HP_FRONTAL_HIRSUTISM
Frontal hirsutism. Excessive amount of hair growth on forehead. [https://orcid.org/0000-0002-9602-2321]
Exact source: HP:0011335
